Organism: Homo sapiens
Source: GTRD 20.06 (part 4 of 4)
Method: at least one ChIP-seq meta-cluster of the factor in the promoter, -1000 to +100 bp from the transcription start site

Bound genes, continued:
RGS5, RGS6, RGS9, RGS9BP, RHBDD2, RHBDD3, RHBDF2, RHBDL1, RHBDL3, RHCE, RHEB, RHEBL1, RHNO1, RHOA, RHOB, RHOBTB1, RHOBTB2, RHOBTB3, RHOC, RHOD, RHOF, RHOG, RHOT1, RHOT2, RHPN1,
RHPN1-AS1, RIBC1, RIC1, RIC8A, RIC8B, RICTOR, RIDA, RIF1, RILPL1, RILPL2, RIMKLB, RIMOC1, RIMS2, RIMS3, RIMS4, RING1, RINT1, RIOK1, RIOK3, RIOX1, RIOX2, RIPK2, RIPK4, RIPOR1, RIT1,
RITA1, RLIG1, RLN2, RMC1, RMDN1, RMDN2, RMDN3, RMI1, RMND1, RMND5B, RMP24, RMP64, RMRP, RN7SK, RN7SKP175, RN7SL1, RN7SL521P, RN7SL525P, RN7SL832P, RNA5S11, RNA5SP155, RNA5SP21, RNA5SP283, RNA5SP324, RNA5SP530,
RNA5SP532, RNA5SP85, RNASE11, RNASE4, RNASEH1-DT, RNASEH2B, RNASEH2C, RNASEK, RNASEK-C17orf49, RND3, RNF10, RNF103, RNF103-CHMP3, RNF111, RNF115, RNF121, RNF13, RNF130, RNF135, RNF139, RNF139-DT, RNF14, RNF141, RNF144B, RNF145,
RNF146, RNF149, RNF166, RNF167, RNF168, RNF170, RNF181, RNF182, RNF185, RNF187, RNF19A, RNF19B, RNF2, RNF207, RNF213-AS1, RNF214, RNF215, RNF216, RNF217, RNF220, RNF24, RNF25, RNF31, RNF34, RNF38,
RNF4, RNF40, RNF41, RNF44, RNF6, RNF7, RNF8, RNFT1, RNFT1-DT, RNFT2, RNGTT, RNH1, RNMT, RNPC3-DT, RNPEP, RNPEPL1, RNPS1, RNU12, RNU2-17P, RNU2-63P, RNU4ATAC, RNU6-1, RNU6-2, RNU6-470P, RNU6-7,
RNU6-8, RNU6-832P, RNU6-9, RNU6-92P, RNU6ATAC, RNU7-27P, RNY1, RO60, ROBO3, ROCK1, ROCK2, ROGDI, ROM1, ROMO1, ROR1, ROR2, RORA, RORA-AS1, RP9, RP9P, RPA1, RPA3, RPAIN, RPAP1, RPAP2,
RPF1, RPF2, RPGR, RPGRIP1L, RPH3AL, RPL10, RPL11, RPL12, RPL13, RPL13P5, RPL14, RPL15, RPL18, RPL18A, RPL19, RPL21, RPL21P122, RPL23AP79, RPL23AP82, RPL26, RPL26L1, RPL26L1-AS1, RPL27, RPL29, RPL3,
RPL30, RPL32, RPL36, RPL36AL, RPL37, RPL37A, RPL37A-DT, RPL39, RPL4, RPL5, RPL6, RPL7, RPL7A, RPL7L1, RPL9, RPLP0, RPN1, RPN2, RPP30, RPP38, RPP38-DT, RPP40, RPPH1, RPRD1A, RPRD1B,
RPRD2, RPS12, RPS14, RPS15A, RPS18, RPS19, RPS19BP1, RPS2, RPS20, RPS21, RPS23, RPS25, RPS26, RPS27A, RPS27L, RPS28, RPS29, RPS3, RPS3A, RPS4XP16, RPS5, RPS6KA1, RPS6KA3, RPS6KA4, RPS6KA5,
RPS6KB2, RPS6KC1, RPS8, RPS8P8, RPS9, RPSAP31, RPTOR, RPUSD1, RPUSD3, RPUSD4, RRAGA, RRAGC, RRAGC-DT, RRAS2, RRBP1, RREB1, RRM1, RRM2, RRM2B, RRN3, RRP1, RRP12, RRP15, RRP1B, RRP36,
RRP7A, RRP7BP, RRP8, RRS1, RRS1-DT, RSAD1, RSBN1, RSBN1L, RSF1, RSL1D1, RSL24D1, RSPH1, RSPH1-DT, RSPH14, RSPH3, RSPRY1, RSRC1, RSRP1, RSU1, RTCA, RTEL1, RTEL1-TNFRSF6B, RTF2, RTKN, RTKN2,
RTL10, RTL8A, RTN1, RTN2, RTN4, RTN4IP1, RTN4R, RTN4RL2, RTP4, RTRAF, RTTN, RUBCN, RUFY1, RUFY2, RUFY3, RUMY2, RUNDC3A, RUNX3, RUSC1, RUSC1-AS1, RUSC2, RUSF1, RUSF1-DT, RUVBL2, RWDD1,
RWDD2A, RWDD3-DT, RWDD4, RXRB, RXYLT1, RYK, S100A1, S100A10, S100A11, S100A13, S100PBP, S1PR1, S1PR2, S1PR5, SAAL1, SACK1B, SACK1F, SACK1G, SACM1L, SAE1, SAFB, SAFB2, SAMD10, SAMD11, SAMD12,
SAMD13, SAMD14, SAMD15, SAMD4A, SAMD4B, SAMD8, SAMM50, SAMTOR, SANBR, SAP130, SAP18, SAP30-DT, SAP30BP, SAP30L, SAP30L-AS1, SAPCD2, SAR1A, SAR1B, SARAF, SARNP, SARS1, SARS2, SART1, SAT2, SATB1,
SATB2, SATB2-AS1, SAV1, SAXO1, SAXO2, SAXO6, SBDS, SBF1, SBF2, SBK1, SBNO1, SBNO1-AS1, SBNO2, SC5D, SCAF1, SCAF11, SCAF4, SCAF8, SCAI, SCAMP1, SCAMP1-AS1, SCAMP2, SCAMP3, SCAMP4, SCAND1,
SCAND3, SCAND3-AS1, SCAP, SCARB1, SCARB2, SCARNA13, SCARNA17, SCARNA2, SCD, SCD5, SCFD2, SCLT1, SCLY, SCMH1, SCMH1-DT, SCML1, SCN4B, SCN5A, SCN8A, SCNN1A, SCNN1D, SCNN1G, SCO1, SCO2, SCP2,
SCPEP1, SCRIB, SCRN1, SCRN2, SCRN3, SCUBE3, SCYL1, SCYL2, SCYL3, SDAD1P1, SDC1, SDC3, SDC4, SDCBP, SDCBP2-AS1, SDCCAG8, SDE2, SDF2, SDF2L1, SDF4, SDHA, SDHAF2, SDHAF3, SDHAF4, SDHAP1,
SDHAP2, SDHAP3, SDHAP4, SDHB, SDHD, SDK1, SEC11A, SEC11C, SEC13, SEC14L1, SEC14L2, SEC14L5, SEC16A, SEC22A, SEC22C, SEC23A, SEC23A-AS1, SEC23B, SEC23IP, SEC24B, SEC24B-AS1, SEC24C, SEC24D, SEC31A, SEC61A1,
SEC61A2, SEC61B, SEC61G, SEC61G-DT, SEC62, SEC63, SECISBP2, SECISBP2L, SEH1L, SEL1L, SEL1L2, SEL1L3, SELENOF, SELENOM, SELENOO, SELENOOLP, SELENOS, SELENOW, SEMA3C, SEMA3D, SEMA3F, SEMA4B, SEMA4C, SEMA4D, SEMA4G,
SEMA5B, SEMA6A-AS2, SEMA7A, SENP1, SENP3, SENP5, SENP6, SENP8, SEPHS1, SEPSECS, SEPTIN1, SEPTIN10, SEPTIN11, SEPTIN2, SEPTIN7, SEPTIN7-DT, SEPTIN7P2, SEPTIN7P9, SEPTIN8, SEPTIN9, SEPTIN9-DT, SERAC1, SERF2, SERGEF, SERINC2,
SERINC4, SERINC5, SERP1, SERPINB6, SERPINB8, SERPINE2, SERPINH1, SERPINI1, SERTAD2, SERTAD3, SERTM1, SESN1, SESTD1, SET, SETBP1, SETBP1-DT, SETD1B, SETD2, SETD3, SETD5, SETD6, SETD9, SETDB1, SETDB2, SETMAR,
SETX, SEZ6L2, SF1, SF3A1, SF3A2, SF3A3, SF3B2, SF3B3, SF3B4, SF3B5, SF3B6, SFI1, SFMBT1, SFR1, SFRP1, SFSWAP, SFT2D1, SFXN1, SFXN2, SFXN3, SFXN4, SFXN5, SGF29, SGK1, SGK3,
SGMS1, SGMS2, SGO1, SGO2, SGPL1, SGPP1, SGPP2, SGSH, SGSM1, SGSM2, SGTA, SGTB, SH2B1, SH2B2, SH2B3, SH2D3A, SH2D3C, SH2D4A, SH2D5, SH2D6, SH2D7, SH3BGR, SH3BP1, SH3BP2, SH3BP4,
SH3BP5, SH3BP5L, SH3GL1, SH3GL3, SH3GLB1, SH3KBP1, SH3PXD2A, SH3PXD2B, SH3RF1, SH3RF2, SH3RF3, SH3TC1, SH3YL1, SHANK2, SHARPIN, SHB, SHBG, SHC4, SHFL, SHISA5, SHKBP1, SHLD2, SHLD3, SHMT1, SHMT2,
SHOC1, SHOC2, SHOX2, SHPK, SHPRH, SHQ1, SHROOM2, SHTN1, SIAE, SIAH1, SIAH2, SIDT2, SIGMAR1, SIK3, SIKE1, SIL1, SIM1, SIM2, SIMC1, SIN3A, SIN3B, SINHCAF, SIPA1L1, SIRAL1, SIRAL2,
SIRPA, SIRT1, SIRT2, SIRT3, SIRT5, SIRT6, SIRT7, SIVA1, SIX1, SIX4, SIX5, SKA1, SKA2, SKA3, SKAP2, SKI, SKIC2, SKIC3, SKIC8, SKIDA1, SKIL, SKOR1, SKOR1-AS1, SKP1, SKP2,
SLBP, SLC10A7, SLC11A2, SLC12A2, SLC12A2-DT, SLC12A4, SLC12A6, SLC12A9, SLC12A9-AS1, SLC15A4, SLC16A1, SLC16A11, SLC16A14, SLC16A2, SLC16A3, SLC16A5, SLC16A6, SLC17A7, SLC18B1, SLC19A1, SLC1A5, SLC20A1, SLC20A2, SLC22A15, SLC22A23,
SLC22A4, SLC22A5, SLC22A6, SLC24A1, SLC25A1, SLC25A11, SLC25A12, SLC25A14, SLC25A15, SLC25A16, SLC25A17, SLC25A19, SLC25A1P5, SLC25A21, SLC25A22, SLC25A23, SLC25A24, SLC25A25, SLC25A26, SLC25A28, SLC25A29, SLC25A3, SLC25A30, SLC25A32, SLC25A33,
SLC25A35, SLC25A36, SLC25A37, SLC25A38, SLC25A39, SLC25A4, SLC25A40, SLC25A42, SLC25A43, SLC25A44, SLC25A45, SLC25A46, SLC25A51, SLC25A53, SLC26A11, SLC26A2, SLC26A6, SLC27A1, SLC27A3, SLC27A4, SLC27A5, SLC29A1, SLC29A2, SLC2A1-DT, SLC2A11,
SLC2A13, SLC2A4, SLC2A4RG, SLC2A6, SLC2A8, SLC30A1, SLC30A3, SLC30A4, SLC30A5, SLC30A7, SLC30A9, SLC31A1, SLC31A2, SLC33A1, SLC33A2, SLC35A1, SLC35A2, SLC35A3, SLC35A4, SLC35A5, SLC35B1, SLC35B2, SLC35B3, SLC35B4, SLC35C1,
SLC35D2, SLC35D4, SLC35E1, SLC35E2B, SLC35E4, SLC35F2, SLC35F3, SLC35F5, SLC35F6, SLC35G1, SLC36A1, SLC36A4, SLC37A1, SLC37A2, SLC37A3, SLC37A4, SLC38A1, SLC38A10, SLC38A12, SLC38A4-AS1, SLC38A5, SLC38A6, SLC38A7, SLC38A9, SLC39A1,
SLC39A10, SLC39A13, SLC39A14, SLC39A3, SLC39A6, SLC39A7, SLC39A8, SLC39A9, SLC3A2, SLC41A1, SLC41A3-AS1, SLC43A2, SLC44A2, SLC44A3, SLC44A3-AS1, SLC45A3, SLC49A4, SLC4A1, SLC4A11, SLC4A1AP, SLC4A2, SLC4A7, SLC50A1, SLC52A2, SLC5A6,
SLC60A2-DT, SLC66A1, SLC66A2, SLC66A3, SLC67A1, SLC67A2, SLC6A6, SLC71A1, SLC71A2, SLC71A3P, SLC75A1, SLC7A5, SLC7A5P1, SLC7A6, SLC7A6OS, SLC7A7, SLC8B1, SLC9A1, SLC9A3-OT1, SLC9A5, SLC9A6, SLC9A8, SLC9B2, SLC9D1, SLCO3A1,
SLCO4A1, SLCO5A1, SLCO5A1-AS1, SLEAR, SLF1, SLF2, SLFN11, SLFN5, SLIRP, SLIRP-OT1, SLIT2, SLITRK5, SLK, SLMAP, SLTM, SLU7, SLX4, SLX9, SMAD1, SMAD2, SMAD4, SMAD5, SMAD7, SMAGP, SMAP1,
SMAP2, SMARCA2, SMARCA4, SMARCAD1, SMARCAD1-DT, SMARCAL1, SMARCC1, SMARCC2, SMARCD1, SMARCD2, SMARCD3, SMARCE1, SMC1A, SMC2, SMC3, SMC4, SMC6, SMCHD1, SMCO4, SMCR8, SMDT1, SMG1, SMG1P3, SMG1P5, SMG6,
SMG7, SMG7-AS1, SMG8, SMIM1, SMIM12, SMIM13, SMIM14, SMIM14-DT, SMIM15, SMIM19, SMIM26, SMIM29, SMIM43, SMIM7, SMKR1, SMNDC1, SMOX, SMPD1, SMPD2, SMPD4, SMPD4BP, SMPDL3A, SMS, SMTN, SMU1,
SMUG1, SMURF1, SMURF2, SMYD2, SMYD3, SMYD4, SMYD5, SNAI2, SNAI3-AS1, SNAP23, SNAP25-AS1, SNAP29, SNAP47, SNAPC2, SNAPC3, SNAPC4, SNAPIN, SND1, SNED1, SNF8, SNHG1, SNHG10, SNHG11, SNHG12, SNHG15,
SNHG16, SNHG19, SNHG21, SNHG29, SNHG31, SNHG4, SNHG5, SNHG7, SNIP1, SNORA13, SNORA14B, SNORA24B, SNORA26, SNORA50C, SNORA57, SNORA78, SNORA7A, SNORA80B, SNORD104, SNORD105, SNORD12C, SNORD15A, SNORD1C, SNORD25, SNORD26,
SNORD46, SNORD49A, SNORD50B, SNORD54, SNORD55, SNORD59A, SNORD60, SNORD84, SNRK, SNRNP200, SNRNP25, SNRNP40, SNRNP48, SNRNP70, SNRPA, SNRPA1, SNRPA1-DT, SNRPB, SNRPC, SNRPD2, SNRPD3, SNRPE, SNRPF-DT, SNRPG, SNTA1,
SNTB1, SNTB2, SNTG2, SNTG2-AS1, SNU13, SNUPN, SNX1, SNX10, SNX10-AS1, SNX11, SNX13, SNX14, SNX16, SNX17, SNX18, SNX19, SNX21, SNX24, SNX25, SNX25P1, SNX27, SNX29, SNX3, SNX30, SNX30-DT,
SNX33, SNX4, SNX5, SNX6, SNX7, SNX8, SNX9, SOAT1, SOBP, SOCS2, SOCS2-AS1, SOCS3, SOCS3-DT, SOCS4, SOCS6, SOCS7, SOD2, SORBS1, SORBS3, SORL1, SORT1, SOS1, SOWAHA, SOWAHC, SOX2-OT,
SOX6, SOX7, SOX9, SOX9-AS1, SP1, SP2, SP3, SP4, SP5, SP8, SPA17, SPACA9, SPAG1, SPAG16, SPAG4, SPAG5, SPAG7, SPAG9, SPART, SPART-AS1, SPAST, SPATA1, SPATA13, SPATA17, SPATA2,
SPATA20, SPATA2L, SPATA33, SPATA7, SPATS2, SPATS2L, SPC24, SPC25, SPCS1, SPCS2, SPCS3-AS1, SPDL1, SPECC1, SPECC1-DT, SPECC1L, SPECC1L-ADORA2A, SPEG, SPEN-AS1, SPESP1, SPG21, SPHK1, SPHK2, SPIDR, SPIN1, SPINDOC,
SPINK2, SPINT1, SPINT1-AS1, SPINT2, SPIRE1, SPIRE2, SPMIP4, SPMIP8, SPO11, SPON1, SPOP, SPOPL, SPOUT1, SPPL2A, SPPL2B, SPPL3, SPRED3, SPRING1, SPRTN, SPRY1, SPRY2, SPRY4, SPRYD3, SPRYD7, SPSB1,
SPSB3, SPTAN1, SPTB, SPTBN1, SPTBN4, SPTLC1, SPTSSA, SPTY2D1, SQLE-DT, SQOR, SQSTM1, SRA1, SRC, SRCAP, SRCAP-AS1, SRCIN1, SRD5A1, SRD5A3, SRD5A3-AS1, SREK1IP1, SRGAP1, SRGAP2B, SRGAP2C, SRGAP3, SRM,
SRP14, SRP14-DT, SRP19, SRP54, SRP68, SRP9, SRPK1, SRPK2, SRPRA, SRPRB, SRR, SRRD, SRRM1, SRRM2, SRRM2-AS1, SRRM3, SRRM5, SRRT, SRSF1, SRSF10, SRSF11, SRSF12, SRSF2, SRSF6, SRSF7,
SRSF9, SRXN1, SS18, SS18L1, SS18L2, SSB, SSBP1, SSBP2, SSBP3, SSBP4, SSC4D, SSH1, SSH2, SSH3, SSNA1, SSR2, SSR3, SSR4, SSR4P1, SSRP1, SSU72, SSU72-AS1, SSX2IP, ST13, ST20-MTHFS,
ST3GAL1, ST3GAL2, ST3GAL3, ST3GAL4, ST3GAL5, ST6GAL1, ST6GALNAC4, ST6GALNAC6, ST7-OT4, ST7L, STAG1, STAG1-DT, STAG2, STAG3, STAG3L3, STAG3L4, STAG3L5P, STAM, STAM-DT, STAM2, STAMBP, STAP2, STARD10, STARD3, STARD3NL,
STARD4, STARD4-AS1, STARD5, STARD6, STARD7, STARD9, STAT1, STAT2, STAT4-AS1, STAT5A, STAT5B, STAU2, STC2, STEAP1, STEAP3, STEEP1, STIL, STIM1, STIM2, STIM2-AS1, STIP1, STK10, STK11, STK16, STK17B,
STK24, STK25, STK32C, STK35, STK36, STK38L, STK4, STK4-DT, STK40, STKLD1, STMN1, STMN3, STMP1, STN1, STOML1, STOML2, STON2, STOX1, STOX2, STRA6, STRADB, STRAP, STRBP, STRIP2, STRN,
STRN3, STRN4, STT3A, STT3A-AS1, STT3B, STUB1, STUB1-DT, STX10, STX11, STX16, STX16-NPEPL1, STX17, STX18, STX18-AS1, STX1A, STX2, STX3, STX4, STX5, STX5-DT, STX6, STXBP1, STXBP3, STXBP4, STXBP5,
STXBP5-AS1, STXBP5L, STYK1, STYXL1, SUB1, SUCLA2-AS1, SUCLG1, SUCLG2, SUCLG2-DT, SUCO, SUFU, SUGCT, SUGP1, SUGP2, SUGT1, SUGT1-DT, SUGT1P1, SUGT1P3, SULF2, SULT1A1, SUMF2, SUMO1, SUMO2, SUMO3, SUN1,
SUN2, SUPT16H, SUPT20H, SUPT3H, SUPT4H1, SUPT6H, SUPT7L, SUPV3L1, SURF1, SURF2, SURF4, SUSD1, SUV39H2, SUZ12, SVBP, SVIL, SVIL-AS1, SVIP, SVOPL, SWAP70, SWI5, SWSAP1, SWT1, SYAP1, SYBU,
SYCE1L, SYDE1, SYDE2, SYF2, SYK, SYMPK, SYNCRIP, SYNE3-AS1, SYNGAP1, SYNGR1, SYNGR2, SYNGR3, SYNGR4, SYNJ1, SYNJ2, SYNM, SYNPO, SYNRG, SYPL1, SYS1, SYS1-DBNDD2, SYT1, SYT13, SYT17, SYT5,
SYT6, SYT7, SYTL4, SYVN1, SZRD1, SZT2, TAB2, TACC1, TACC2, TACC3, TADA2A, TADA2B, TADA3, TAF10, TAF11, TAF13, TAF1A, TAF1B, TAF1C, TAF1D, TAF2, TAF4, TAF4B, TAF5L, TAF6L,
TAF7, TAF8, TAF9, TAFA2, TAFA4, TAFAZZIN, TAGAP-AS1, TALDO1, TAMM41, TANGO2, TANGO6, TANK, TAOK1, TAOK2, TAOK3, TAP1, TAP2, TAPT1, TAPT1-AS1, TARBP1, TARBP2, TARDBP, TARS1, TARS3, TAS1R1,
TAS1R3, TASOR, TASOR2, TASP1, TATDN1, TATDN2, TATDN3, TAX1BP1, TAX1BP1-AS1, TAX1BP3, TBC1D1, TBC1D10A, TBC1D10B, TBC1D13, TBC1D14, TBC1D15, TBC1D16, TBC1D17, TBC1D19, TBC1D2, TBC1D22A, TBC1D23, TBC1D25, TBC1D2B, TBC1D31,
TBC1D32, TBC1D4, TBC1D8, TBC1D8-AS1, TBC1D9B, TBCB, TBCC, TBCCD1, TBCEL, TBK1, TBKBP1, TBL1X, TBL1XR1, TBL2, TBL3, TBP, TBPL1, TBX1, TBX2, TBX20, TBX3, TBX6, TBXAS1, TCAF1, TCAIM,
TCEA1, TCEA2, TCEAL4, TCEANC2, TCF12, TCF19, TCF25, TCF3, TCF7, TCF7L1, TCF7L2, TCFL5, TCHP, TCIRG1, TCP1, TCP11L1, TCP11L2, TCTA, TCTN1, TCTN3, TDG, TDP1, TDP2, TDRD3, TDRD7,
TDRKH, TDRKH-AS1, TDRP, TEAD1, TEAD2, TEAD3, TECPR1, TECR, TEDC1, TEF, TENM3, TENM4, TENT2, TENT4A, TENT4B, TENT5A, TENT5C-DT, TEP1, TEPSIN, TERF2, TERT, TESC, TESK1, TESMIN, TET1,
TET2, TET3, TEX10, TEX14, TEX2, TEX22, TEX261, TEX264, TEX30, TEX38, TEX9, TFAM, TFAP2A, TFAP2C, TFAP4, TFB2M, TFCP2, TFDP1, TFDP2, TFEB, TFG, TFIP11, TFIP11-DT, TFPI2, TFPT,
TFRC, TGFA, TGFB1, TGFB2, TGFBR1, TGFBR3, TGFBRAP1, TGIF1, TGIF2, TGIF2-RAB5IF, TGM2, TGOLN2, TGS1, THAP11, THAP12, THAP2, THAP4, THAP5, THAP6, THAP8, THAP9, THAP9-AS1, THBD, THBS1, THBS3,
THBS3-AS1, THBS4, THNSL1, THOC1, THOC3, THOC5, THOC7, THOP1, THRB, THSD1, THSD4, THTPA, THUMPD1, THUMPD2, THUMPD3, THUMPD3-AS1, THYN1, TIA1, TIAL1, TIAM1-AS1, TICAM1, TICAM2, TIFA, TIGD1, TIGD3,
TIGD4, TIGD5, TIGD7, TIMELESS, TIMM13, TIMM17A, TIMM17B, TIMM23, TIMM23B, TIMM29, TIMM44, TIMM50, TIMM8A, TIMM8B, TIMM9, TIMMDC1, TIMP1, TIPARP, TIPE1, TIPE3, TIPIN, TIPRL, TIRAP, TIRAP-AS1, TJP1,
TJP2, TJP3, TK1, TK2, TKFC, TKT, TLCD1, TLCD3A, TLCD3B, TLCD4, TLCD4-RWDD3, TLE1, TLE1-DT, TLE2, TLE3, TLE4, TLE5, TLK1, TLK2, TLN2, TLNRD1, TLR5, TLX3, TM2D1, TM2D2,
TM2D3, TM4SF19-AS1, TM7SF3, TM9SF1, TM9SF2, TM9SF3, TM9SF4, TMA16, TMBIM1, TMBIM4, TMBIM6, TMC5, TMC6, TMC7, TMCC1, TMCC1-DT, TMCC2, TMCC3, TMCO1, TMCO4, TMCO6, TMED1, TMED2, TMED3, TMED4,
TMED5, TMED7, TMED7-TICAM2, TMED9, TMEM106A, TMEM106B, TMEM106C, TMEM107, TMEM109-DT, TMEM11, TMEM11-DT, TMEM116, TMEM117, TMEM120A, TMEM120B, TMEM121, TMEM123, TMEM123-DT, TMEM126A, TMEM126B, TMEM127, TMEM128, TMEM129, TMEM131, TMEM131L,
TMEM132A, TMEM134, TMEM135, TMEM145, TMEM147, TMEM147-AS1, TMEM14A, TMEM14C, TMEM150A, TMEM150C, TMEM154, TMEM160, TMEM164, TMEM165, TMEM167A, TMEM167B, TMEM167B-DT, TMEM168, TMEM169, TMEM170A, TMEM171, TMEM175, TMEM177, TMEM178B, TMEM179B,
TMEM18, TMEM18-DT, TMEM182, TMEM183A, TMEM184B, TMEM185B, TMEM186, TMEM187, TMEM198, TMEM198B, TMEM200B, TMEM201, TMEM203, TMEM205, TMEM208, TMEM209, TMEM214, TMEM217, TMEM219, TMEM221, TMEM223, TMEM229B, TMEM230, TMEM232, TMEM234,
TMEM237, TMEM242, TMEM243, TMEM248, TMEM25, TMEM250, TMEM253, TMEM254, TMEM255B, TMEM256, TMEM258, TMEM259, TMEM260, TMEM263, TMEM263-DT, TMEM266, TMEM267, TMEM268, TMEM269, TMEM272, TMEM30A-DT, TMEM33, TMEM35B, TMEM37, TMEM38A,
TMEM39A, TMEM39B, TMEM41A, TMEM42, TMEM43, TMEM44, TMEM45A, TMEM50B, TMEM51, TMEM51-AS1, TMEM53, TMEM54, TMEM59, TMEM60, TMEM62, TMEM63A, TMEM63B, TMEM64, TMEM65, TMEM67, TMEM68, TMEM69, TMEM70, TMEM72, TMEM74B,
TMEM87B, TMEM8B, TMEM9, TMEM91, TMEM94, TMEM97, TMEM9B, TMOD1, TMOD2, TMPO, TMPO-AS1, TMPOP2, TMSB10, TMTC2, TMTC3, TMUB1, TMUB2, TMX1, TMX2, TMX2-CTNND1, TMX3, TMX4, TNFAIP1, TNFAIP3, TNFAIP8,
TNFRSF10A, TNFRSF10A-DT, TNFRSF10B, TNFRSF10B-AS1, TNFRSF1A, TNFRSF6B, TNFSF13, TNIP1, TNIP2, TNK2, TNKS2-DT, TNNC2, TNNT1, TNPO1, TNPO2, TNRC18, TNRC6A, TNRC6B, TNRC6C, TNS2, TNS2-AS1, TNS3, TOB1, TOB1-AS1, TOE1,
TOGARAM1, TOLLIP, TOLLIP-DT, TOM1, TOM1L1, TOMM22, TOMM40, TOMM40L, TOMM5, TOMM7, TONSL, TOP1MT, TOP2A, TOP2B, TOP3A, TOP6BL, TOPORS, TOR1A, TOR1AIP1, TOR1AIP2, TOR1B, TOR2A, TOR3A, TOX2, TOX4,
TP53, TP53BP1, TP53BP2, TP53I13, TP53INP2, TP53TG1, TP53TG5, TPBG, TPCN1, TPCN2, TPD52, TPD52L1, TPD52L2, TPGS1, TPGS2, TPI1P2, TPK1, TPM1, TPM4, TPMT, TPO, TPP1, TPP2, TPPP, TPR,
TPRA1, TPRG1L, TPRN, TPST1, TPST2, TPT1, TRA2A, TRA2B, TRABD-AS1, TRABD2B, TRAF1, TRAF2, TRAF3, TRAF3IP2-AS1, TRAF4, TRAF6, TRAF7, TRAK1, TRAK2, TRAM1, TRAM2, TRAM2-AS1, TRAP1, TRAPPC1, TRAPPC10,
TRAPPC11, TRAPPC12, TRAPPC13, TRAPPC14, TRAPPC2, TRAPPC2B, TRAPPC2L, TRAPPC3, TRAPPC4, TRAPPC6A, TRAPPC6B, TRAPPC8, TRAPPC9, TRCR1, TRDMT1, TRERF1, TRHDE, TRIAP1, TRIB1, TRIB2, TRIM11, TRIM13, TRIM14, TRIM16, TRIM2,
TRIM23, TRIM24, TRIM25, TRIM26, TRIM27, TRIM28, TRIM3, TRIM33, TRIM35, TRIM37, TRIM39, TRIM4, TRIM41, TRIM44, TRIM46, TRIM47, TRIM52, TRIM59, TRIM6, TRIM6-TRIM34, TRIM62, TRIM65, TRIM67, TRIM68, TRIM69,
TRIM9, TRIO, TRIOBP, TRIP10, TRIP11, TRIP12, TRIP13, TRIP4, TRIP6, TRIQK, TRIR, TRIT1, TRMO, TRMT1, TRMT10B, TRMT10C, TRMT11, TRMT112, TRMT13, TRMT1L, TRMT2A, TRMT2B, TRMT44, TRMT5, TRMT6,
TRMT61A, TRMT61B, TRMU, TRNAU1AP, TRNT1, TROAP, TRPC1, TRPC4, TRPC4AP, TRPM2, TRPM4, TRPM6, TRPS1, TRPT1, TRPV6, TRRAP, TRUB1, TRUB2, TSC1, TSC2, TSC22D1, TSC22D1-AS1, TSC22D2, TSC22D3, TSC22D4,
TSEN15, TSEN2, TSEN34, TSEN54, TSFM, TSG101, TSGA10, TSHZ1, TSHZ2, TSHZ3, TSKU, TSKU-AS1, TSLIG1, TSLIG2, TSLIG3C, TSN, TSNARE1, TSNAXIP1, TSPAN10, TSPAN14, TSPAN17, TSPAN19, TSPAN3, TSPAN33, TSPAN4,
TSPAN5, TSPAN9, TSPO, TSPYL2, TSR1, TSR2, TSR3, TSSK3, TST, TSTD1, TSTD2, TSTD3, TTBK2, TTC13, TTC14, TTC14-DT, TTC16, TTC19, TTC21A, TTC22, TTC23, TTC23-AS1, TTC28-AS1, TTC3, TTC31,
TTC32, TTC36-AS1, TTC38, TTC39A, TTC39C, TTC39C-AS1, TTC4, TTC41P, TTC6, TTC7A, TTC8, TTC9, TTC9-DT, TTF2, TTI1, TTK, TTL, TTLL1, TTLL11, TTLL12, TTLL3, TTLL4, TTLL7, TTPAL, TTYH3,
TUBA1B, TUBA1C, TUBA4A, TUBB, TUBB2A, TUBB2B, TUBB3, TUBB4B, TUBD1, TUBE1, TUBG1, TUBG2, TUBGCP2, TUBGCP3, TUBGCP4, TUBGCP5, TUBGCP6, TUG1, TULP3, TULP4, TUNAR, TUSC2, TUT4, TUT7, TVP23B,
TVP23C, TVP23C-CDRT4, TWF1, TWF2, TWF2-DT, TWIST1, TWNK, TWSG1, TWSG1-DT, TXLNA, TXN, TXN2, TXNDC11, TXNDC12, TXNDC15, TXNDC16, TXNDC17, TXNDC5, TXNDC9, TXNL1, TXNL4A, TXNL4B, TXNRD1, TXNRD2, TXNRD3,
TYK2, TYMS, TYRO3, TYW1, TYW3, TYW5, TZMP1, U2SURP, U2SURP-AS1, U47924.2, UACA, UAP1, UAP1L1, UBA2, UBA5, UBA52, UBA6-DT, UBAC1, UBAC2, UBALD1, UBAP1, UBAP2L, UBC, UBE2A, UBE2B,
UBE2C, UBE2D2, UBE2D3, UBE2D4, UBE2E1, UBE2E2, UBE2E2-DT, UBE2E3, UBE2F, UBE2F-SCLY, UBE2G1, UBE2G2, UBE2H, UBE2I, UBE2J1, UBE2J2, UBE2K, UBE2L5, UBE2L6, UBE2N, UBE2Q1, UBE2Q2, UBE2Q2P13, UBE2R2, UBE2V1,
UBE2V2, UBE2W, UBE3A, UBE3B, UBE3C, UBE3D, UBE4A, UBE4B, UBFD1, UBIAD1, UBL4A, UBL5, UBL7, UBL7-DT, UBLCP1, UBN1, UBP1, UBQLN1-AS1, UBQLN4, UBR1, UBR2, UBR3, UBTD1, UBTD2, UBTF,
UBXN1, UBXN11, UBXN2A, UBXN2B, UBXN4, UBXN8, UCHL3, UCHL5, UCK1, UCKL1, UEVLD, UFD1, UFD1-AS1, UFL1, UFM1, UFSP1, UFSP2, UGCG, UGDH, UGDH-AS1, UGGT1, UGGT2, UGP2, UHMK1, UHRF1,
UHRF2, UIMC1, ULBP1, ULBP3, ULK1, ULK3, UMAD1, UMPS, UNC119, UNC119B, UNC13B, UNC45A, UNC50, UNC5A, UNC5B, UNC79, UNC93B1, UNG, UNK, UNKL, UNKL-AS1, UPF1, UPF2, UPF3A, UPF3B,
UPP2, UPRT, UQCC2, UQCC3, UQCC4, UQCC5, UQCC6, UQCRB-AS1, UQCRC1, UQCRC2, UQCRFS1-DT, UQCRH, UQCRQ, URB1, URB2, URGCP, URGCP-MRPS24, URI1, URM1, UROS, USB1, USE1, USF1, USF2, USP1,
USP10, USP11, USP12, USP13, USP14, USP15, USP16, USP19, USP21, USP22, USP24, USP25, USP27X, USP27X-DT, USP28, USP3, USP3-AS1, USP30, USP31, USP32, USP33, USP34, USP34-DT, USP35, USP36,
USP37, USP38, USP38-DT, USP39, USP4, USP40, USP42, USP45, USP46, USP46-DT, USP47, USP48, USP49, USP53, USP54, USP6NL, USP6NL-AS1, USP7, USP8, USPL1, UST, UTP11, UTP14A, UTP15, UTP18,
UTP20, UTP4, UTP6, UTRN, UTS2B, UVRAG, UVSSA, VAC14, VAMP1, VAMP2, VAMP4, VAMP7, VAMP8, VANGL1, VAPA, VAPB, VARS1, VARS2, VASH2, VAV2, VCF1, VCP, VCPKMT, VDAC1, VDAC2,
VDAC3, VDR, VEGFA, VEGFB, VEZF1, VEZT, VGLL4, VHL, VIM, VIM-AS1, VIPAS39, VIPR1, VIRMA, VIRMA-DT, VKORC1, VLDLR, VLDLR-AS1, VMA12, VMA22, VMAC, VOPP1, VPS11, VPS13A-AS1, VPS13B, VPS13B-DT,
VPS13C, VPS16, VPS25, VPS26A, VPS26B, VPS26C, VPS29, VPS33A, VPS33B, VPS33B-DT, VPS35, VPS36, VPS37A, VPS37B, VPS37C, VPS39, VPS45, VPS4B, VPS51, VPS52, VPS53, VPS54, VPS72, VPS8, VPS9D1,
VPS9D1-AS1, VRK2, VRK3, VRTN, VSIG10, VSIR, VSTM2A, VTA1, VTI1A, VTI1B, VWA5B2, VWA8, VWA8-AS1, VWCE, VWDE, WAC, WAPL, WAPL-DT, WAS, WASF1, WASHC2A, WASHC2C, WASHC2FP, WASHC4, WASHC5,
WASL, WASL-DT, WBP1, WBP2, WBP4, WDCP, WDFY2, WDFY3, WDFY3-AS2, WDHD1, WDPCP, WDR1, WDR11, WDR11-DT, WDR12, WDR13, WDR17, WDR18, WDR20, WDR26, WDR27, WDR3, WDR31, WDR33, WDR37,
WDR38, WDR4, WDR41, WDR43, WDR45, WDR45B, WDR46, WDR48, WDR5, WDR53, WDR54, WDR59, WDR6, WDR62, WDR7, WDR70, WDR73, WDR74, WDR76, WDR77, WDR81, WDR82, WDR83, WDR83OS, WDR87,
WDR89, WDR90, WDR91, WDR93, WDSUB1, WDTC1, WEE1, WEE2-AS1, WFDC3, WHRN, WIF1, WIPF2, WIPI1, WIPI2, WIZ, WLS, WNT10B, WNT11, WNT2B, WNT4, WNT5B, WNT7B, WNT9A, WNT9B, WRAP53,
WRAP73, WRN, WRNIP1, WSCD2, WTAP, WTAPP1, WWC1, WWC3, WWOX, WWP2, WWTR1, WWTR1-AS1, XAB2, XBP1, XIAP, XKR6, XKR9, XNDC1N, XPA, XPNPEP1, XPNPEP3, XPO1, XPO4, XPO5, XPO6,
XPOT, XPR1, XRCC1, XRCC3, XRCC4, XRCC6, XRN2, XRRA1, XTBD1, XXYLT1, XYLT2, YAE1, YAE1-DT, YAF2, YAP1, YAP1-DT, YARS1, YBEY, YBX1, YBX3, YDJC, YEATS4, YES1, YIF1A, YIPF1,
YIPF2, YIPF3, YIPF4, YIPF5, YIPF6, YIPF7, YJU2B, YKT6, YLPM1, YME1L1, YOD1, YPEL1, YPEL3, YPEL3-DT, YPEL5, YRDC, YTHDC1, YTHDC2, YTHDF1, YTHDF2, YTHDF3, YWHAB, YWHAE, YWHAH, YWHAQ,
YWHAZ, YY1, YY1AP1, Y_RNA, Z93241.1, Z93930.2, Z94721.1, Z98752.4, Z99572.1, Z99774.1, ZACN, ZAR1L, ZBED1, ZBED11, ZBED3, ZBED3-AS1, ZBED4, ZBED5, ZBED5-AS1, ZBED6, ZBED8, ZBED8L, ZBTB1, ZBTB10, ZBTB12,
ZBTB14, ZBTB17, ZBTB18, ZBTB2, ZBTB20, ZBTB21, ZBTB24, ZBTB25, ZBTB26, ZBTB3, ZBTB34, ZBTB35, ZBTB37, ZBTB38, ZBTB39, ZBTB4, ZBTB41, ZBTB42, ZBTB43, ZBTB44, ZBTB44-DT, ZBTB45, ZBTB46, ZBTB48, ZBTB49,
ZBTB6, ZBTB7A, ZBTB7B, ZBTB7C, ZBTB8A, ZBTB9, ZC2HC1A, ZC2HC1C, ZC3H10, ZC3H12A, ZC3H12C, ZC3H13, ZC3H14, ZC3H15, ZC3H18, ZC3H3, ZC3H7A, ZC3H8, ZC3HAV1, ZC3HAV1L, ZC3HC1, ZC4H2, ZCCHC14, ZCCHC17, ZCCHC2,
ZCCHC4, ZCCHC7, ZCCHC8, ZCCHC9, ZCRB1, ZCWPW2, ZDHHC12, ZDHHC13, ZDHHC14, ZDHHC16, ZDHHC17, ZDHHC18, ZDHHC2, ZDHHC20, ZDHHC21, ZDHHC22, ZDHHC23, ZDHHC24, ZDHHC3, ZDHHC4, ZDHHC5, ZDHHC6, ZDHHC7, ZDHHC8, ZDHHC8BP,
ZDHHC9, ZEB1, ZEB2, ZEB2-AS1, ZER1, ZFAND1, ZFAND2A-DT, ZFAND2B, ZFAND3, ZFAND3-DT, ZFAND4, ZFAND5, ZFAND6, ZFAS1, ZFHX2, ZFHX3, ZFP1, ZFP2, ZFP30, ZFP36L1, ZFP36L2, ZFP37, ZFP62, ZFP64, ZFP69,
ZFP69B, ZFP90, ZFPL1, ZFPM1, ZFR, ZFTA, ZFTRAF1, ZFX, ZFX-AS1, ZFYVE16, ZFYVE19, ZFYVE21, ZFYVE26, ZFYVE28, ZFYVE9, ZGPAT, ZHX1, ZHX1-C8orf76, ZHX2, ZHX3, ZIC2, ZKSCAN1, ZKSCAN2, ZKSCAN2-DT, ZKSCAN4,
ZKSCAN5, ZKSCAN8, ZMAT3, ZMAT5, ZMIZ1, ZMIZ1-AS1, ZMIZ2, ZMPSTE24, ZMYM2, ZMYM4, ZMYM5, ZMYM6, ZMYND11, ZMYND12, ZMYND15, ZMYND19, ZNF10, ZNF106, ZNF12, ZNF121, ZNF133, ZNF134, ZNF136, ZNF138, ZNF14,
ZNF140, ZNF142, ZNF143, ZNF143-AS1, ZNF146, ZNF148, ZNF16, ZNF174, ZNF175, ZNF177, ZNF18, ZNF180, ZNF181, ZNF184, ZNF189, ZNF195, ZNF2, ZNF200, ZNF205, ZNF207, ZNF211, ZNF212, ZNF213, ZNF213-AS1, ZNF217,
ZNF219, ZNF22-AS1, ZNF223, ZNF224, ZNF225-AS1, ZNF226, ZNF227, ZNF23, ZNF230, ZNF230-DT, ZNF232, ZNF232-AS1, ZNF234, ZNF235, ZNF236, ZNF236-DT, ZNF24, ZNF248, ZNF25-DT, ZNF250, ZNF251, ZNF252P, ZNF252P-AS1, ZNF256, ZNF26,
ZNF263, ZNF264, ZNF266, ZNF267, ZNF268, ZNF271P, ZNF277, ZNF280D, ZNF283, ZNF286A, ZNF286B, ZNF292, ZNF295-AS1, ZNF3, ZNF30, ZNF302, ZNF304, ZNF311, ZNF316, ZNF317, ZNF318, ZNF319, ZNF32, ZNF322, ZNF326,
ZNF329, ZNF335, ZNF337-AS1, ZNF33A, ZNF33B, ZNF341-AS1, ZNF343, ZNF346, ZNF35, ZNF354A, ZNF354B, ZNF362, ZNF365, ZNF367, ZNF37A, ZNF37BP, ZNF383, ZNF384, ZNF385A, ZNF391, ZNF394, ZNF395, ZNF397, ZNF398, ZNF407,
ZNF407-AS1, ZNF41, ZNF410, ZNF414, ZNF417, ZNF419, ZNF425, ZNF436, ZNF436-AS1, ZNF440, ZNF443, ZNF444, ZNF445, ZNF446, ZNF451, ZNF460-AS1, ZNF462, ZNF473, ZNF48, ZNF480, ZNF484, ZNF487, ZNF488, ZNF490, ZNF496,
ZNF497, ZNF500, ZNF503, ZNF503-AS2, ZNF507, ZNF510, ZNF511, ZNF511-PRAP1, ZNF512B, ZNF513, ZNF514, ZNF516, ZNF516-AS1, ZNF517, ZNF518A, ZNF524, ZNF526, ZNF527, ZNF532, ZNF544, ZNF547, ZNF548, ZNF551, ZNF554, ZNF555,
ZNF556, ZNF557, ZNF558, ZNF561-AS1, ZNF562, ZNF563, ZNF564, ZNF565, ZNF566, ZNF566-AS1, ZNF569, ZNF56P, ZNF57, ZNF570, ZNF573, ZNF574, ZNF576, ZNF580, ZNF581, ZNF582, ZNF582-DT, ZNF584, ZNF585B, ZNF587, ZNF587B,
ZNF592, ZNF593, ZNF594, ZNF594-DT, ZNF596, ZNF597, ZNF598, ZNF605, ZNF606, ZNF606-AS1, ZNF607, ZNF608, ZNF609, ZNF614, ZNF616, ZNF618, ZNF619, ZNF620, ZNF622, ZNF623, ZNF627, ZNF628, ZNF638, ZNF639, ZNF641,
ZNF644, ZNF646, ZNF652, ZNF652-AS1, ZNF653, ZNF654, ZNF658, ZNF664, ZNF668, ZNF670, ZNF670-ZNF695, ZNF672, ZNF674, ZNF675, ZNF678, ZNF680, ZNF684, ZNF687, ZNF688, ZNF689, ZNF691-DT, ZNF696, ZNF697, ZNF699, ZNF7,
ZNF70, ZNF703, ZNF704, ZNF706, ZNF710, ZNF713, ZNF714, ZNF721, ZNF726, ZNF74, ZNF740, ZNF746, ZNF747, ZNF747-DT, ZNF750, ZNF75A, ZNF75D, ZNF76, ZNF764, ZNF767P, ZNF77, ZNF770, ZNF771, ZNF772, ZNF773,
ZNF774, ZNF775, ZNF778, ZNF778-DT, ZNF780A, ZNF780B, ZNF782, ZNF783, ZNF784, ZNF786, ZNF787, ZNF789, ZNF791, ZNF792, ZNF799, ZNF8, ZNF8-DT, ZNF8-ERVK3-1, ZNF805, ZNF821, ZNF830, ZNF836, ZNF839, ZNF84, ZNF84-DT,
ZNF845, ZNF852, ZNF860, ZNF875, ZNF879, ZNFX1, ZNG1E, ZNHIT1, ZNHIT3, ZNRD2, ZNRF2, ZNRF3, ZPR1, ZRANB2, ZRANB2-DT, ZRANB3, ZRSR2, ZSCAN16-AS1, ZSCAN2, ZSCAN20, ZSCAN21, ZSCAN22, ZSCAN25, ZSCAN26, ZSCAN29,
ZSCAN30, ZSCAN32, ZSCAN5A, ZSCAN5A-AS1, ZSCAN9, ZSWIM1, ZSWIM3, ZSWIM4, ZSWIM6, ZSWIM7, ZSWIM8, ZSWIM9, ZW10, ZWILCH, ZWINT, ZXDC, ZYX, ZZEF1, ZZZ3

Factor: KDM4C (lysine demethylase 4C)
